Relations of Homo sapiens LARP7 in curated interaction databases, through Pathway Commons (part 2 of 2)

LARP7 interacts with MIRLET7I (BioGRID) [PMID 28431233]; MNDA (IntAct/BioGRID) [PMID 25665578]; MOV10 (BioGRID) [PMID 26725010, 29845934]; MRE11 (BioGRID) [PMID 29845934]; MRPL10 (BioGRID) [PMID 29845934]; MRPL11 (BioGRID) [PMID 26725010, 29845934]; MRPL12 (BioGRID) [PMID 26725010, 29845934]; MRPL13 (BioGRID) [PMID 29845934]; MRPL14 (BioGRID) [PMID 29845934]; MRPL15 (BioGRID) [PMID 29845934]; MRPL2 (BioGRID) [PMID 29845934, 33961781]; MRPL20 (BioGRID) [PMID 29845934]; MRPL21 (BioGRID) [PMID 26725010]; MRPL22 (BioGRID) [PMID 29845934]; MRPL23 (BioGRID) [PMID 29845934]; MRPL24 (BioGRID) [PMID 26725010, 29845934]; MRPL3 (BioGRID) [PMID 29845934]; MRPL32 (BioGRID) [PMID 29845934]; MRPL33 (BioGRID) [PMID 29845934]; MRPL37 (BioGRID) [PMID 29845934]; MRPL38 (BioGRID) [PMID 26725010, 29845934]; MRPL39 (BioGRID) [PMID 29845934]; MRPL4 (BioGRID) [PMID 29845934]; MRPL40 (BioGRID) [PMID 29845934]; MRPL41 (BioGRID) [PMID 29845934].
LARP7 interacts with MRPL44 (BioGRID) [PMID 26725010, 29845934]; MRPL45 (BioGRID) [PMID 29845934]; MRPL46 (BioGRID) [PMID 29845934]; MRPL47 (BioGRID) [PMID 26725010, 29845934]; MRPL48 (BioGRID) [PMID 29845934]; MRPL49 (BioGRID) [PMID 26725010, 29845934]; MRPL52 (BioGRID) [PMID 29845934]; MRPL53 (BioGRID) [PMID 29845934]; MRPL54 (BioGRID) [PMID 29845934]; MRPL58 (BioGRID) [PMID 29845934]; MRPL9 (BioGRID) [PMID 29845934]; MRPS10 (BioGRID) [PMID 26725010]; MRPS11 (BioGRID) [PMID 29845934]; MRPS14 (BioGRID) [PMID 29845934]; MRPS15 (BioGRID) [PMID 29845934]; MRPS16 (BioGRID) [PMID 29845934]; MRPS17 (BioGRID) [PMID 29845934]; MRPS18A (BioGRID) [PMID 29845934]; MRPS18B (BioGRID) [PMID 29845934]; MRPS18C (BioGRID) [PMID 29845934]; MRPS2 (BioGRID) [PMID 29845934]; MRPS21 (BioGRID) [PMID 29845934]; MRPS22 (BioGRID) [PMID 26725010, 29845934]; MRPS23 (BioGRID) [PMID 26725010, 29845934]; MRPS25 (BioGRID) [PMID 26725010, 29845934].
LARP7 interacts with MRPS26 (BioGRID) [PMID 26725010, 29845934]; MRPS27 (BioGRID) [PMID 26725010, 29845934]; MRPS28 (BioGRID) [PMID 29845934]; MRPS30 (BioGRID) [PMID 26725010, 29845934]; MRPS31 (BioGRID) [PMID 26725010, 29845934]; MRPS33 (BioGRID) [PMID 29845934]; MRPS34 (BioGRID) [PMID 26725010, 29845934]; MRPS35 (BioGRID) [PMID 26725010, 29845934]; MRPS5 (BioGRID) [PMID 29845934]; MRPS6 (BioGRID) [PMID 26725010]; MRPS7 (BioGRID) [PMID 29845934]; MRPS9 (BioGRID) [PMID 29845934]; MSI2 (BioGRID) [PMID 29845934]; MTA2 (BioGRID) [PMID 22863883, 29845934]; MYBBP1A (BioGRID) [PMID 29845934, 33961781]; MYC (BioGRID) [PMID 35013218]; MYCN (BioGRID) [PMID 35013218]; MYH11 (BioGRID) [PMID 29845934]; MYH14 (BioGRID) [PMID 29845934]; MYH9 (BioGRID) [PMID 29845934]; MYL12A (BioGRID) [PMID 26725010, 29845934]; MYL12B (BioGRID) [PMID 29845934]; MYL6 (BioGRID) [PMID 29845934]; MYL6B (BioGRID) [PMID 29845934]; MYL9 (BioGRID) [PMID 29845934].
LARP7 interacts with MYO1B (BioGRID) [PMID 26725010]; NACA (BioGRID) [PMID 29845934]; NAP1L1 (BioGRID) [PMID 29845934]; NAT10 (BioGRID) [PMID 26725010, 29845934, 33961781]; NCAPD2 (BioGRID) [PMID 29845934]; NCAPG (BioGRID) [PMID 29845934]; NCBP1 (BioGRID) [PMID 26725010, 29845934]; NCBP2 (BioGRID) [PMID 26725010, 29845934]; NCKAP1 (BioGRID) [PMID 26725010]; NCL (IntAct/BioGRID) [PMID 18281698, 26725010, 29845934, 35271311]; NDUFS3 (BioGRID) [PMID 29845934]; NEIL1 (BioGRID) [PMID 33961781]; NELFA (IntAct) [PMID 18281698]; NIFK (BioGRID) [PMID 26186194, 29845934]; NKRF (BioGRID) [PMID 26725010, 29845934]; NOC4L (BioGRID) [PMID 29845934]; NOL10 (BioGRID) [PMID 33961781]; NOL12 (BioGRID) [PMID 26186194, 33961781]; NOLC1 (BioGRID) [PMID 26725010]; NONO (BioGRID) [PMID 29845934]; NOP56 (IntAct/BioGRID) [PMID 18281698, 26725010, 29845934, 34079125]; NOP58 (BioGRID) [PMID 26725010, 29845934]; NPM1 (BioGRID) [PMID 26725010, 29845934]; NPM3 (BioGRID) [PMID 29845934]; NR2C2 (BioGRID) [PMID 30463901].
LARP7 interacts with NR3C1 (BioGRID) [PMID 22863883]; NSD1 (BioGRID) [PMID 33961781]; NSF (BioGRID) [PMID 29845934]; NTRK1 (BioGRID) [PMID 25921289]; NUDC (IntAct) [PMID 18281698]; NUDCD1 (IntAct) [PMID 29021621]; NUFIP2 (BioGRID) [PMID 26725010]; NUP153 (BioGRID) [PMID 26725010, 29845934]; NUP210 (BioGRID) [PMID 29845934]; NUP43 (BioGRID) [PMID 37689310]; OASL (IntAct/BioGRID) [PMID 30833792, 33961781]; OBSL1 (BioGRID) [PMID 31343991]; OGDH (BioGRID) [PMID 26725010]; OR2C1 (BioGRID) [PMID 29845934]; ORC1 (IntAct/BioGRID) [PMID 26496610]; PABPC1 (BioGRID) [PMID 29845934]; PABPC1L (BioGRID) [PMID 29845934]; PABPC3 (BioGRID) [PMID 29845934]; PABPC4 (BioGRID) [PMID 29845934]; PABPN1 (BioGRID) [PMID 29845934]; PAF1 (BioGRID) [PMID 29845934]; PARP1 (BioGRID) [PMID 29845934]; PATZ1 (BioGRID) [PMID 33961781]; PAXIP1 (BioGRID) [PMID 22990118]; PC (BioGRID) [PMID 26725010].
LARP7 interacts with PCBP1 (BioGRID) [PMID 26725010, 29845934]; PCBP2 (BioGRID) [PMID 29845934]; PCBP3 (BioGRID) [PMID 29845934]; PCMT1 (BioGRID) [PMID 29845934]; PDCD11 (BioGRID) [PMID 29845934]; PDE4A (BioGRID) [PMID 29845934]; PDP2 (BioGRID) [PMID 29845934]; PDSS1 (BioGRID) [PMID 29845934]; PES1 (BioGRID) [PMID 26725010]; PEX1 (BioGRID) [PMID 29845934]; PFN1 (BioGRID) [PMID 26725010]; PGAM5 (BioGRID) [PMID 29845934]; PHAX (BioGRID) [PMID 26725010, 29845934]; PHB1 (BioGRID) [PMID 26725010, 29845934]; PHB2 (BioGRID) [PMID 29845934]; PHF2 (BioGRID) [PMID 29845934]; PHF6 (BioGRID) [PMID 29845934]; PHF8 (BioGRID) [PMID 29845934]; PHGDH (BioGRID) [PMID 26725010]; PHKA1 (BioGRID) [PMID 29845934]; PHKA2 (BioGRID) [PMID 29845934]; PIN4 (BioGRID) [PMID 29845934]; PINK1 (BioGRID) [PMID 31300519]; PINX1 (BioGRID) [PMID 33961781]; PIP (BioGRID) [PMID 26725010].
LARP7 interacts with PIP5K1A (BioGRID) [PMID 29845934]; PIP5K1B (BioGRID) [PMID 29845934]; PIP5K1C (BioGRID) [PMID 29845934]; PIPSL (BioGRID) [PMID 29845934]; PKM (BioGRID) [PMID 29845934]; PLOD1 (BioGRID) [PMID 26725010]; PLRG1 (BioGRID) [PMID 29845934]; PNMA8A (BioGRID) [PMID 33961781]; POLDIP3 (BioGRID) [PMID 26725010, 29845934]; POLR1G (BioGRID) [PMID 34079125]; POLR2A (DIP) [PMID 20562857]; POLRMT (BioGRID) [PMID 29845934]; POP1 (BioGRID) [PMID 26725010, 29845934, 33961781]; POP4 (BioGRID) [PMID 29845934]; POP5 (BioGRID) [PMID 29845934]; POP7 (BioGRID) [PMID 29845934]; POTEE (BioGRID) [PMID 29845934]; POTEF (BioGRID) [PMID 29845934]; POTEI (BioGRID) [PMID 29845934]; POTEJ (BioGRID) [PMID 29845934]; POTEKP (BioGRID) [PMID 29845934]; PPAN (BioGRID) [PMID 26725010]; PPIB (BioGRID) [PMID 29845934]; PPIH (BioGRID) [PMID 29845934]; PPM1G (IntAct/BioGRID) [PMID 26725010, 28330616, 29845934].
LARP7 interacts with PPP1CA (BioGRID) [PMID 29845934]; PPP1CB (BioGRID) [PMID 29845934]; PPP1CC (BioGRID) [PMID 29845934]; PPP2CA (BioGRID) [PMID 29845934]; PPP2CB (BioGRID) [PMID 29845934]; PPP2R1A (BioGRID) [PMID 29845934]; PRDM10 (BioGRID) [PMID 33961781]; PRDM15 (BioGRID) [PMID 33961781]; PRDX1 (BioGRID) [PMID 29845934]; PRDX2 (BioGRID) [PMID 29845934]; PRDX3 (BioGRID) [PMID 29845934]; PRKDC (BioGRID) [PMID 29845934]; PRKRA (BioGRID) [PMID 33961781]; PRMT1 (BioGRID) [PMID 29845934]; PRMT5 (BioGRID) [PMID 29845934]; PRPF19 (BioGRID) [PMID 29845934]; PRPF3 (BioGRID) [PMID 26725010, 29845934]; PRPF31 (BioGRID) [PMID 29845934]; PRPF4 (BioGRID) [PMID 29845934]; PRPF40A (IntAct/BioGRID) [PMID 21900206]; PRPF6 (BioGRID) [PMID 29845934]; PRPF8 (BioGRID) [PMID 26725010]; PSMA2 (BioGRID) [PMID 29845934]; PSMA3 (BioGRID) [PMID 29845934]; PSMA4 (BioGRID) [PMID 29845934].
LARP7 interacts with PSMA6 (BioGRID) [PMID 29845934]; PSMA7 (BioGRID) [PMID 29845934]; PSMA8 (BioGRID) [PMID 29845934]; PSMB1 (BioGRID) [PMID 29845934]; PSMB2 (BioGRID) [PMID 29845934]; PSMB3 (BioGRID) [PMID 29845934]; PSMB4 (BioGRID) [PMID 29845934]; PSMB5 (BioGRID) [PMID 29845934]; PSMB6 (BioGRID) [PMID 29845934]; PSMC1 (BioGRID) [PMID 29845934]; PSMC2 (BioGRID) [PMID 29845934]; PSMC3 (BioGRID) [PMID 29845934]; PSMC4 (BioGRID) [PMID 26725010, 29845934]; PSMC5 (BioGRID) [PMID 29845934]; PSMC6 (BioGRID) [PMID 29845934]; PSMD1 (BioGRID) [PMID 29845934]; PSMD11 (BioGRID) [PMID 29845934]; PSMD12 (BioGRID) [PMID 29845934]; PSMD13 (BioGRID) [PMID 29845934]; PSMD2 (BioGRID) [PMID 29845934, 35831314]; PSMD3 (BioGRID) [PMID 29845934]; PSMD4 (BioGRID) [PMID 29845934]; PSMD6 (BioGRID) [PMID 29845934]; PSMD7 (BioGRID) [PMID 29845934]; PSMD8 (BioGRID) [PMID 29845934].
LARP7 interacts with PSPC1 (BioGRID) [PMID 35271311]; PTCD3 (BioGRID) [PMID 26725010, 29845934]; PUF60 (BioGRID) [PMID 29845934]; PUM3 (BioGRID) [PMID 26725010]; PURA (BioGRID) [PMID 29845934, 33961781]; PURB (BioGRID) [PMID 26725010, 29845934, 33961781]; PURG (BioGRID) [PMID 33961781]; PWP1 (BioGRID) [PMID 26725010, 29845934]; PYHIN1 (BioGRID) [PMID 28077445]; QARS1 (BioGRID) [PMID 26725010]; RABEP2 (BioGRID) [PMID 22863883]; RAF1 (BioGRID) [PMID 36244648]; RANBP9 (BioGRID) [PMID 29845934]; RARA (BioGRID) [PMID 26725010, 29845934]; RARS1 (BioGRID) [PMID 26725010, 29845934]; RBBP4 (BioGRID) [PMID 29845934]; RBBP7 (BioGRID) [PMID 29845934]; RBM14 (BioGRID) [PMID 26725010]; RBM19 (BioGRID) [PMID 33961781]; RBM28 (BioGRID) [PMID 26725010]; RBM3 (BioGRID) [PMID 29845934]; RBM39 (BioGRID) [PMID 26725010, 29845934]; RBM42 (BioGRID) [PMID 35271311]; RBM8A (BioGRID) [PMID 35271311]; RBMS1 (BioGRID) [PMID 29845934].
LARP7 interacts with RBMS3 (BioGRID) [PMID 29845934]; RBMX (BioGRID) [PMID 29845934]; RBMXL1 (BioGRID) [PMID 29845934]; RBMXL2 (BioGRID) [PMID 29845934]; RBMXL3 (BioGRID) [PMID 29845934]; RCN2 (BioGRID) [PMID 26725010, 29845934]; REPIN1 (BioGRID) [PMID 33961781]; REXO4 (BioGRID) [PMID 33961781]; RIOX1 (BioGRID) [PMID 26725010]; RN7SK (BioGRID) [PMID 18483487]; RNF151 (BioGRID) [PMID 33961781]; RNF2 (BioGRID) [PMID 24457600, 29845934]; RNU6-1 (IntAct) [PMID 18281698]; RO60 (BioGRID) [PMID 26725010, 29845934]; RPAP1 (BioGRID) [PMID 29845934]; RPL10 (BioGRID) [PMID 29845934]; RPL10A (BioGRID) [PMID 26725010, 29845934]; RPL10L (BioGRID) [PMID 29845934]; RPL11 (BioGRID) [PMID 26725010, 29845934, 33961781]; RPL12 (BioGRID) [PMID 29845934]; RPL13 (BioGRID) [PMID 29845934]; RPL13A (BioGRID) [PMID 29845934]; RPL14 (BioGRID) [PMID 29845934]; RPL15 (BioGRID) [PMID 26725010, 29845934]; RPL17 (BioGRID) [PMID 29845934, 33961781].
LARP7 interacts with RPL18 (BioGRID) [PMID 29845934]; RPL18A (BioGRID) [PMID 29845934]; RPL19 (BioGRID) [PMID 29845934, 33961781]; RPL21 (BioGRID) [PMID 29845934]; RPL22 (BioGRID) [PMID 29845934]; RPL23 (BioGRID) [PMID 26725010, 29845934]; RPL23A (BioGRID) [PMID 26725010, 29845934, 33961781]; RPL24 (BioGRID) [PMID 29845934]; RPL26 (BioGRID) [PMID 26725010, 29845934, 33961781]; RPL26L1 (BioGRID) [PMID 26725010, 29845934, 33961781]; RPL27 (BioGRID) [PMID 26725010, 29845934]; RPL27A (BioGRID) [PMID 29845934]; RPL28 (BioGRID) [PMID 29845934]; RPL29 (BioGRID) [PMID 26725010, 29845934]; RPL3 (BioGRID) [PMID 29845934, 33961781]; RPL30 (BioGRID) [PMID 29845934]; RPL31 (BioGRID) [PMID 26725010, 29845934, 33961781, 34079125]; RPL32 (BioGRID) [PMID 29845934]; RPL34 (BioGRID) [PMID 26725010, 29845934]; RPL35 (BioGRID) [PMID 29845934, 33961781]; RPL35A (BioGRID) [PMID 29845934]; RPL36 (BioGRID) [PMID 26725010, 29845934]; RPL36A (BioGRID) [PMID 29845934]; RPL36AL (BioGRID) [PMID 29845934, 33961781]; RPL37 (BioGRID) [PMID 26725010].
LARP7 interacts with RPL37A (BioGRID) [PMID 26725010, 29845934]; RPL38 (BioGRID) [PMID 29845934]; RPL39 (BioGRID) [PMID 29845934]; RPL3L (BioGRID) [PMID 29845934]; RPL4 (BioGRID) [PMID 29845934]; RPL5 (BioGRID) [PMID 29845934, 35271311]; RPL6 (BioGRID) [PMID 26186194, 29845934]; RPL7 (BioGRID) [PMID 29845934]; RPL7A (BioGRID) [PMID 26725010, 29845934]; RPL8 (BioGRID) [PMID 26725010, 29845934]; RPL9 (BioGRID) [PMID 29845934]; RPL9P7 (BioGRID) [PMID 29845934]; RPL9P8 (BioGRID) [PMID 29845934]; RPLP0 (BioGRID) [PMID 26725010, 29845934, 33961781]; RPLP0P6 (BioGRID) [PMID 29845934]; RPLP1 (BioGRID) [PMID 26725010, 29845934]; RPLP2 (BioGRID) [PMID 26725010, 29845934]; RPP25 (BioGRID) [PMID 22863883, 29845934]; RPP25L (BioGRID) [PMID 29845934]; RPP30 (BioGRID) [PMID 29845934]; RPP38 (BioGRID) [PMID 29845934]; RPS10 (BioGRID) [PMID 29845934, 33961781]; RPS10P5 (BioGRID) [PMID 29845934]; RPS11 (BioGRID) [PMID 26725010, 29845934]; RPS12 (BioGRID) [PMID 29845934].
LARP7 interacts with RPS13 (BioGRID) [PMID 26725010, 29845934]; RPS14 (BioGRID) [PMID 29845934, 33961781]; RPS15 (BioGRID) [PMID 29845934]; RPS15A (BioGRID) [PMID 29845934]; RPS16 (BioGRID) [PMID 18483487, 26725010, 29845934, 33961781, 35271311]; RPS17 (BioGRID) [PMID 26725010, 29845934]; RPS18 (BioGRID) [PMID 26725010, 29845934]; RPS19 (BioGRID) [PMID 29845934, 33961781]; RPS2 (BioGRID) [PMID 26186194, 26725010, 29845934, 33961781]; RPS20 (BioGRID) [PMID 26725010, 29845934]; RPS21 (BioGRID) [PMID 26725010, 29845934]; RPS23 (BioGRID) [PMID 29845934]; RPS24 (BioGRID) [PMID 29845934, 34079125]; RPS25 (BioGRID) [PMID 26725010, 29845934]; RPS26 (BioGRID) [PMID 26725010, 29845934]; RPS26P11 (BioGRID) [PMID 29845934]; RPS27 (BioGRID) [PMID 29845934]; RPS27A (BioGRID) [PMID 29845934, 33961781]; RPS27L (BioGRID) [PMID 29845934]; RPS28 (BioGRID) [PMID 26725010, 29845934]; RPS29 (BioGRID) [PMID 29845934]; RPS3 (BioGRID) [PMID 29845934, 33961781]; RPS3A (BioGRID) [PMID 29845934, 33961781]; RPS4X (BioGRID) [PMID 26725010, 29845934]; RPS4Y1 (BioGRID) [PMID 29845934].
LARP7 interacts with RPS4Y2 (BioGRID) [PMID 29845934]; RPS5 (BioGRID) [PMID 29845934]; RPS6 (BioGRID) [PMID 26725010, 29845934, 33961781, 34079125]; RPS7 (BioGRID) [PMID 26725010, 29845934]; RPS8 (IntAct/BioGRID) [PMID 26186194, 26725010, 28514442, 29845934, 33961781]; RPS9 (BioGRID) [PMID 29845934, 33961781]; RPSA (BioGRID) [PMID 26186194, 29845934, 33961781]; RPSA2 (BioGRID) [PMID 33961781]; RRAS (BioGRID) [PMID 29845934]; RRP15 (BioGRID) [PMID 26725010]; RRP1B (BioGRID) [PMID 26725010, 29845934]; RRP9 (BioGRID) [PMID 26725010, 29845934]; RSBN1 (BioGRID) [PMID 33961781]; RSL1D1 (BioGRID) [PMID 26725010, 29845934, 33961781]; RUNX1 (BioGRID) [PMID 28533407]; RUVBL1 (BioGRID) [PMID 26725010]; RUVBL2 (BioGRID) [PMID 26725010, 29845934]; SART3 (IntAct/BioGRID) [PMID 18281698, 26725010, 28514442, 29845934, 33961781]; SCAF4 (IntAct) [PMID 18281698]; SCN1A (BioGRID) [PMID 29845934]; SEPTIN9 (BioGRID) [PMID 29845934]; SERBP1 (BioGRID) [PMID 26725010, 28695742, 29845934]; SERPINB12 (BioGRID) [PMID 26725010]; SET (BioGRID) [PMID 26725010, 29845934]; SF3A1 (BioGRID) [PMID 26725010, 29845934].
LARP7 interacts with SF3A2 (BioGRID) [PMID 26725010]; SF3B1 (BioGRID) [PMID 26725010, 29845934, 33961781]; SF3B2 (BioGRID) [PMID 29845934, 33961781]; SF3B3 (BioGRID) [PMID 26725010, 29845934]; SF3B4 (BioGRID) [PMID 26725010, 29845934]; SF3B5 (BioGRID) [PMID 29845934]; SF3B6 (BioGRID) [PMID 29845934]; SFPQ (BioGRID) [PMID 29845934]; SIRT6 (BioGRID) [PMID 24169447]; SIRT7 (BioGRID) [PMID 22586326]; SKIC8 (BioGRID) [PMID 29845934]; SKP1 (BioGRID) [PMID 29845934]; SLBP (BioGRID) [PMID 29845934]; SLC16A8 (BioGRID) [PMID 29845934]; SLC25A1 (BioGRID) [PMID 26725010]; SLC25A13 (BioGRID) [PMID 26725010]; SLC25A3 (BioGRID) [PMID 29845934]; SLC25A31 (BioGRID) [PMID 29845934]; SLC25A4 (BioGRID) [PMID 29845934]; SLC25A5 (BioGRID) [PMID 29845934]; SLC25A6 (BioGRID) [PMID 26725010, 29845934]; SLF1 (BioGRID) [PMID 29845934]; SLX4 (IntAct) [PMID 19596235]; SLX9 (BioGRID) [PMID 29845934]; SMARCC1 (BioGRID) [PMID 29845934].
LARP7 interacts with SMARCC2 (BioGRID) [PMID 26725010]; SMC1A (BioGRID) [PMID 29845934]; SMC2 (BioGRID) [PMID 26725010]; SMC4 (BioGRID) [PMID 26725010, 29845934]; SMG7 (BioGRID) [PMID 29845934]; SMYD2 (BioGRID) [PMID 35831314]; SNRNP40 (BioGRID) [PMID 37689310]; SNRNP70 (IntAct/BioGRID) [PMID 18281698, 28514442, 29802200, 33961781]; SNRPA (BioGRID) [PMID 29845934, 35271311]; SNRPA1 (BioGRID) [PMID 26725010, 29845934]; SNRPB (BioGRID) [PMID 29845934, 35271311]; SNRPB2 (BioGRID) [PMID 26725010, 29845934]; SNRPC (BioGRID) [PMID 35271311]; SNRPD1 (BioGRID) [PMID 29845934]; SNRPD2 (BioGRID) [PMID 26725010, 29845934]; SNRPD3 (BioGRID) [PMID 26725010, 29845934]; SNRPE (BioGRID) [PMID 29845934]; SNRPF (BioGRID) [PMID 29845934, 35271311]; SNRPG (BioGRID) [PMID 29845934]; SNRPGP15 (BioGRID) [PMID 29845934]; SNRPN (BioGRID) [PMID 26725010, 29845934]; SNU13 (BioGRID) [PMID 29845934]; SNURF (BioGRID) [PMID 26725010]; SNW1 (IntAct) [PMID 18281698]; SOX2 (BioGRID) [PMID 34732716].
LARP7 interacts with SPAG9 (BioGRID) [PMID 22863883]; SPATA13 (BioGRID) [PMID 29845934]; SRBD1 (BioGRID) [PMID 33961781]; SRP14 (BioGRID) [PMID 29845934]; SRP19 (BioGRID) [PMID 29845934, 35271311]; SRP54 (BioGRID) [PMID 29845934]; SRP68 (IntAct/BioGRID) [PMID 18281698, 29845934, 35271311]; SRP72 (BioGRID) [PMID 29845934, 35271311]; SRP9 (BioGRID) [PMID 26725010, 29845934, 35271311]; SRPK1 (BioGRID) [PMID 29845934]; SRPK2 (IntAct/BioGRID) [PMID 32707033]; SRSF1 (BioGRID) [PMID 29845934, 33961781]; SRSF12 (BioGRID) [PMID 33961781]; SRSF2 (BioGRID) [PMID 29845934]; SRSF3 (BioGRID) [PMID 33961781]; SRSF4 (BioGRID) [PMID 26725010, 29845934, 33961781]; SRSF5 (BioGRID) [PMID 29845934, 33961781]; SRSF6 (BioGRID) [PMID 26725010, 29845934, 33961781]; SRSF7 (BioGRID) [PMID 26725010, 33961781]; SSB (BioGRID) [PMID 26344197, 26725010, 29845934, 35271311]; SSBP1 (BioGRID) [PMID 26725010]; SSRP1 (BioGRID) [PMID 29845934]; STAU1 (BioGRID) [PMID 26725010, 29845934, 30948266]; STAU2 (BioGRID) [PMID 29845934]; STK38 (BioGRID) [PMID 29845934].
LARP7 interacts with STRBP (BioGRID) [PMID 29845934]; SURF6 (BioGRID) [PMID 33961781]; SYNCRIP (IntAct/BioGRID) [PMID 18281698, 29845934]; TAF15 (BioGRID) [PMID 29845934, 29884807]; TBP (DIP) [PMID 20562857]; TCEA1 (IntAct/DIP) [PMID 20562857]; TCOF1 (BioGRID) [PMID 29845934]; TCP1 (BioGRID) [PMID 29845934]; TERF1 (BioGRID) [PMID 20811636]; TERF2 (BioGRID) [PMID 20811636]; TERF2IP (BioGRID) [PMID 34079125]; TFAM (BioGRID) [PMID 29845934]; TGS1 (BioGRID) [PMID 29845934, 33961781]; THOC5 (BioGRID) [PMID 35831314]; THRAP3 (BioGRID) [PMID 29845934]; THUMPD1 (BioGRID) [PMID 29845934]; TMEM64 (BioGRID) [PMID 29845934]; TOE1 (BioGRID) [PMID 33961781]; TOP1 (BioGRID) [PMID 29845934]; TP53 (BioGRID) [PMID 26725010]; TRA2A (IntAct/BioGRID) [PMID 26186194, 28514442, 29845934, 33961781]; TRA2B (BioGRID) [PMID 29845934]; TRAP1 (BioGRID) [PMID 29845934]; TRIM11 (BioGRID) [PMID 34767673]; TRIM21 (BioGRID) [PMID 29845934].
LARP7 interacts with TRIM26 (BioGRID) [PMID 26725010, 29845934]; TRIM28 (BioGRID) [PMID 22863883, 26725010, 29845934]; TRIM50 (BioGRID) [PMID 28431233]; TRIM67 (BioGRID) [PMID 36215168]; TRIP13 (BioGRID) [PMID 26725010]; TRMT10C (BioGRID) [PMID 29845934]; TRMT1L (BioGRID) [PMID 29845934]; TSC22D1 (BioGRID) [PMID 22863883]; TSEN34 (BioGRID) [PMID 29845934]; TSR1 (BioGRID) [PMID 26725010, 29845934]; TTLL2 (BioGRID) [PMID 29845934]; TUBA1A (BioGRID) [PMID 29845934]; TUBA1B (BioGRID) [PMID 26725010, 29845934]; TUBA1C (BioGRID) [PMID 26725010, 29845934]; TUBA3E (BioGRID) [PMID 29845934]; TUBA4A (BioGRID) [PMID 29845934]; TUBA4B (BioGRID) [PMID 29845934]; TUBA8 (BioGRID) [PMID 29845934]; TUBAL3 (BioGRID) [PMID 29845934]; TUBB (BioGRID) [PMID 26725010, 29845934]; TUBB1 (BioGRID) [PMID 29845934]; TUBB2A (BioGRID) [PMID 29845934]; TUBB2B (BioGRID) [PMID 29845934]; TUBB3 (BioGRID) [PMID 29845934]; TUBB4A (BioGRID) [PMID 29845934].
LARP7 interacts with TUBB4B (BioGRID) [PMID 26725010, 29845934]; TUBB6 (BioGRID) [PMID 26725010, 29845934]; TUBB8 (BioGRID) [PMID 29845934]; TULP3 (BioGRID) [PMID 33187986]; TUT1 (IntAct/BioGRID) [PMID 18281698, 26725010, 29845934, 33961781]; TXN (BioGRID) [PMID 29845934]; U2AF1 (BioGRID) [PMID 26725010, 29845934]; U2AF2 (DIP) [PMID 20562857]; U2SURP (BioGRID) [PMID 33961781]; UBA52 (BioGRID) [PMID 29845934]; UBB (BioGRID) [PMID 29845934]; UBC (BioGRID) [PMID 29845934]; UBR4 (BioGRID) [PMID 26725010]; UBTF (BioGRID) [PMID 29845934]; USF3 (BioGRID) [PMID 29845934]; USP15 (BioGRID) [PMID 28276505]; USP4 (BioGRID) [PMID 35831314]; UTP23 (BioGRID) [PMID 33961781]; UTP3 (BioGRID) [PMID 33961781]; VARS1 (BioGRID) [PMID 29845934]; VCP (BioGRID) [PMID 26725010, 29845934]; VCPIP1 (BioGRID) [PMID 22863883]; VIM (BioGRID) [PMID 26725010]; WDR77 (BioGRID) [PMID 29845934]; WEE2-AS1 (BioGRID) [PMID 36168628].
LARP7 interacts with WWP2 (BioGRID) [PMID 31048545]; XPC (IntAct/BioGRID) [PMID 34591612]; XRCC5 (BioGRID) [PMID 26725010, 29845934]; XRCC6 (BioGRID) [PMID 29845934]; XRN2 (BioGRID) [PMID 26725010, 29845934]; YBX1 (IntAct/BioGRID) [PMID 23986595, 25497084, 26725010, 29845934, 33961781]; YBX2 (BioGRID) [PMID 29845934, 33961781]; YBX3 (BioGRID) [PMID 26725010, 29845934, 33961781]; YES1 (BioGRID) [PMID 29845934]; YTHDC1 (BioGRID) [PMID 33961781]; YTHDC2 (BioGRID) [PMID 29845934, 33961781]; ZBTB11 (BioGRID) [PMID 33961781]; ZBTB2 (BioGRID) [PMID 33961781]; ZBTB47 (BioGRID) [PMID 33961781]; ZC3H3 (BioGRID) [PMID 26186194]; ZC3H8 (IntAct/BioGRID) [PMID 26186194, 26725010, 28514442, 29845934, 33961781]; ZC3HAV1 (BioGRID) [PMID 26725010, 29845934, 33961781]; ZCCHC3 (BioGRID) [PMID 29845934, 33961781]; ZCRB1 (IntAct/BioGRID) [PMID 28514442, 29845934, 33961781]; ZFR (BioGRID) [PMID 29845934, 33961781]; ZFX (BioGRID) [PMID 33961781]; ZIM2 (BioGRID) [PMID 29845934]; ZNF330 (BioGRID) [PMID 34079125]; ZNF346 (BioGRID) [PMID 29845934, 33961781]; ZNF485 (BioGRID) [PMID 33961781].
LARP7 interacts with ZNF574 (BioGRID) [PMID 33961781]; ZNF668 (BioGRID) [PMID 33961781]; ZNF71 (BioGRID) [PMID 33961781]; ZNF768 (BioGRID) [PMID 29845934]; ZNF92 (BioGRID) [PMID 33961781]; ZNRD2 (BioGRID) [PMID 29845934]; ZRANB1 (BioGRID) [PMID 35944360]; ZRANB2 (BioGRID) [PMID 29845934]; ZSCAN25 (BioGRID) [PMID 33961781]; ZW10 (BioGRID) [PMID 29845934].
LARP7 is in a complex with CCNT1 (CORUM) [PMID 18483487]; CDK9 (CORUM) [PMID 18483487]; HEXIM1 (CORUM) [PMID 18483487].